# leukocyte differentiation

Organism: Xenopus laevis
Source: Gene Ontology annotations
Aspect: biological process
Evidence codes: IEA electronic annotation

The process in which a relatively unspecialized hemopoietic precursor cell acquires the specialized features of a leukocyte. A leukocyte is an achromatic cell of the myeloid or lymphoid lineages capable of ameboid movement, found in blood or other tissue.

Genes annotated directly (2):
- zfpm1.L (zinc finger protein, FOG family member 1 L homeolog): acts upstream of or within, IEA
- zfpm1.S (zinc finger protein, FOG family member 1 S homeolog): acts upstream of or within, IEA

Further genes annotated to more specific terms (10):
- axl.L (AXL receptor tyrosine kinase L homeolog)
- axl.S (AXL receptor tyrosine kinase S homeolog)
- batf.L (basic leucine zipper transcription factor, ATF-like L homeolog)
- jagn1.L (jagunal homolog 1 L homeolog)
- rabl3.S (RAB, member of RAS oncogene family-like 3 S homeolog)
- rag1.L (recombination activating gene 1 L homeolog)
- rag1.S (recombination activating gene 1 S homeolog)
- rag2.S (recombination activating gene 2 S homeolog)
- relb.L (v-rel avian reticuloendotheliosis viral oncogene homolog B L homeolog)
- relb.S (v-rel avian reticuloendotheliosis viral oncogene homolog B S homeolog)

Identifier: GO:0002521
Synonyms: immune cell differentiation; leucocyte differentiation
Parent terms: is a cell differentiation; part of hemopoiesis
Child terms with annotated genes: myeloid leukocyte differentiation (2); mononuclear cell differentiation (9)
